somite 13
Danio rerio, FishEnrichr library Phenotype GeneRIF Predicted zscore

Set type: genes predicted for the term from their co-expression with genes already linked to it

Genes (83):
- akt2 (AKT serine/threonine kinase 2)
- alcamb (activated leukocyte cell adhesion molecule b)
- angptl6 (angiopoietin like 6)
- apela (apelin receptor early endogenous ligand)
- arf1 (ARF GTPase 1)
- blvrb (biliverdin reductase B)
- bms1 (BMS1 ribosome biogenesis factor)
- cdkn1ca (cyclin dependent kinase inhibitor 1Ca)
- cdx4 (caudal type homeobox 4)
- cers2b (ceramide synthase 2b)
- cert1a (ceramide transporter 1a)
- cnr2 (cannabinoid receptor 2)
- col9a1b (collagen, type IX, alpha 1b)
- crb3a (crumbs cell polarity complex component 3a)
- ctsk (cathepsin K)
- cyp17a1 (cytochrome P450 family 17 subfamily A member 1)
- dld (deltaD)
- dlx3b (distal-less homeobox 3b)
- dpy30 (dpy-30 histone methyltransferase complex regulatory subunit)
- e2f1 (E2F transcription factor 1)
- efemp2a (EGF-like fibulin extracellular matrix protein 2a)
- erbb2 (erb-b2 receptor tyrosine kinase 2)
- etsrp (ETS1-related protein)
- fbl (fibrillarin rRNA 2'-O-methyltransferase)
- fbxo5 (F-box protein 5)
- fgf8a (fibroblast growth factor 8a)
- fignl1 (fidgetin like 1)
- foxc1a (forkhead box C1a)
- fzd2 (frizzled class receptor 2)
- fzd7b (frizzled class receptor 7b)
- gar1 (GAR1 ribonucleoprotein)
- gna13a (G protein subunit alpha 13a)
- her1 (hairy-related 1)
- her7 (hairy and enhancer of split related-7)
- hes3 (hes family bHLH transcription factor 3)
- hoxc9a (homeobox C9a)
- id1 (inhibitor of DNA binding 1, HLH protein)
- jam3b (junctional adhesion molecule 3b)
- kitlga (kit ligand a)
- klf2a (KLF transcription factor 2a)
- krt8 (keratin 8)
- lef1 (lymphoid enhancer binding factor 1)
- meox1 (mesenchyme homeobox 1)
- mespaa (mesoderm posterior aa)
- mespba (mesoderm posterior ba)
- metap2b (methionyl aminopeptidase 2b)
- mfng (MFNG O-fucosylpeptide 3-beta-N-acetylglucosaminyltransferase)
- msgn1 (mesogenin 1)
- musk (muscle, skeletal, receptor tyrosine kinase)
- nkx2-5 (NK2 homeobox 5)
- nkx2.7 (NK2 transcription factor related 7)
- nog1 (noggin 1)
- nop10 (NOP10 ribonucleoprotein homolog (yeast))
- olig4 (oligodendrocyte transcription factor 4)
- pax3a (paired box 3a)
- pdgfrb (platelet-derived growth factor receptor, beta polypeptide)
- pes1 (pescadillo ribosomal biogenesis factor 1)
- pkd2 (polycystic kidney disease 2)
- plod1a (procollagen-lysine, 2-oxoglutarate 5-dioxygenase 1a)
- pmm2 (phosphomannomutase 2)
- qkia (QKI, KH domain containing, RNA binding a)
- rax (retina and anterior neural fold homeobox)
- ripply1 (ripply transcriptional repressor 1)
- rpl36 (ribosomal protein L36)
- rps19 (ribosomal protein S19)
- runx1 (RUNX family transcription factor 1)
- ruvbl2 (RuvB-like AAA ATPase 2)
- ryk (receptor like tyrosine kinase)
- selenoh (selenoprotein H)
- shha (sonic hedgehog signaling molecule a)
- six1b (SIX homeobox 1b)
- smad1 (SMAD family member 1)
- smo (smoothened, frizzled class receptor)
- sox2 (SRY-box transcription factor 2)
- spns2 (SPNS lysolipid transporter 2, sphingosine-1-phosphate)
- srgap2 (SLIT-ROBO Rho GTPase activating protein 2)
- stat6 (signal transducer and activator of transcription 6, interleukin-4 induced)
- sulf1 (sulfatase 1)
- wls (Wnt ligand secretion mediator)
- wnt5b (wingless-type MMTV integration site family, member 5b)
- yap1 (Yes1 associated transcriptional regulator)
- ybx1 (Y box binding protein 1)
- zap70 (zeta chain of T cell receptor associated protein kinase 70)
